Organism: Sus scrofa
Source: Gene Ontology annotations
Aspect: biological process
Evidence codes: IBA biological aspect of ancestor; IEA electronic annotation

Genes annotated directly (4):
- NOS2: involved in, IEA; IBA
- NOS1: involved in, IEA; IBA
- NOS3: involved in, IEA; IBA
- POR (cytochrome p450 oxidoreductase): involved in, IBA

Genes annotated directly: involved in, IEA (5):
- CYB5B (cytochrome b5 type B)
- CYB5R3 (cytochrome b5 reductase 3)
- CYP1B1 (cytochrome P450 family 1 subfamily B member 1)
- MTARC1 (mitochondrial amidoxime reducing component 1)
- SPR (sepiapterin reductase)

GO term: nitric oxide biosynthetic process
The chemical reactions and pathways resulting in the formation of nitric oxide, nitrogen monoxide (NO), a colorless gas only slightly soluble in water.
Identifier: GO:0006809
Synonyms: nitric oxide anabolism; nitric oxide biosynthesis; nitric oxide formation; nitric oxide synthesis
Parent terms: is a biosynthetic process; is a nitric oxide metabolic process
